Long QT syndrome 1
Homo sapiens, Enrichr library Rare Diseases GeneRIF ARCHS4 Predictions

Set type: genes associated with a disease
Resource: https://www.ncbi.nlm.nih.gov/gene/about-generif

Genes (200):
ABRA, AC013461.1, ACO2, ACTA1, ACTN2, ACTN3, ADCY5, ADPRHL1, ADSS1, AGL, ALPK3, AMPD1, ANKRD2, ANKRD23, APOBEC2, ART1, ART3, ASB10, ASB11, ASB15, ASB2, ATP2A1, ATP2A2, BIN1, C10orf71,
CA3, CACNA1S, CACNG1, CALML6, CAND2, CASQ1, CASQ2, CAVIN4, CH17-472G23.4, CKM, CKMT2, CLIC5, CMYA5, COQ8A, CORO6, COX6A2, CPT1B, CSRP3, DCAF6, DES, DHRS7C, DUSP13B, DUSP29, EEF1A2, EHBP1L1,
ENO3, ESRRA, FABP3, FBP2, FBXO40, FHL1, FHL3, FHOD3, FITM1, FXYD1, FYCO1, GOT1, GPD1L, GYS1, HHATL, HJV, HRC, HSPB2-C11orf52, HSPB3, HSPB6, HSPB7, HSPB8, JPH2, KCNJ12, KIF1C,
KLHL31, KLHL38, KLHL40, KLHL41, LDB3, LDHD, LMOD2, LRRC14B, LRRC2, LRRC20, LRRC39, MB, MFN2, MLIP, MYADML2, MYBPC1, MYBPC2, MYBPC3, MYF6, MYH1, MYH2, MYH7, MYL1, MYL3, MYO18A,
MYO18B, MYOM1, MYOM2, MYOM3, MYOT, MYOZ1, MYOZ2, MYPN, MYZAP, NFE2L1, NMRK2, NPY6RP, NRAP, NT5C1A, OBSCN, OGDH, PACSIN3, PDE4DIP, PDLIM3, PEBP4, PERM1, PFKM, PGAM2, PGM1, PLN,
PLPP7, POPDC2, PPDPFL, PPP1R12B, PPP1R3A, PPP1R3C, PRKACA, PRKAG3, PROB1, PTP4A3, PYGM, RBM24, RP11-766F14.2, RPL3L, RPL7P3, RRAD, RTN2, RYR1, RYR2, S100A1, SCN4A, SEMA6C, SGCA, SGCG, SH3BGR,
SHISA4, SLC25A4, SLC41A1, SLN, SMCO1, SMPX, SMTNL1, SMTNL2, SMYD1, SNTA1, SPEG, SRL, STAC3, STYXL2, SVIL, SYNM, SYNPO, SYNPO2L, SYPL2, TACC2, TCAP, TCEA3, TMEM38A, TMEM52, TMOD1,
TMOD4, TNNC1, TNNC2, TNNI1, TNNI2, TNNI3, TNNT1, TNNT3, TOM1L2, TPM2, TRDN, TRIM54, TRIM63, TTN, TXLNB, UCP3, UNC45B, USP13, VGLL2, WDTC1, WI2-1896O14.1, XIRP1, XIRP2, YBX3, ZBTB47
